Organism: Homo sapiens
Source: Harmonizome dataset GO Biological Process Annotations 2015
Set type: biological process

Genes (71):
PLIN5, MAPK9, MLYCD, UGT1A8, PDP2, CAV1, AGT, ACADVL, TRIB3, PPARGC1A, APOA5, TWIST1, ACACB, CNR1, APOC2, CPT1A, SNCA, ERFE, GHSR, APOC1, LONP2, WDTC1, APOA1, PDP1, SIRT1,
FABP3, PTGS2, IRS2, ABCD2, PDK3, BRCA1, PPARG, C1QTNF2, PRKAB2, EIF2AK3, SIRT4, DLD, AKT1, ANXA1, IRS1, NR1H3, APOC3, MLXIPL, TYSND1, PDHA1, PDHB, PRKAA2, INSIG1, PPARA, ANKRD26,
ADIPOQ, PDPR, STK11, PDK4, INS, AVP, INSIG2, AKT2, SCAP, AVPR1A, SREBF1, FABP1, PRKAG2, PDK1, DLAT, PDK2, PDHX, ACADL, MID1IP1, MTOR, NR1H2

Set: regulation of fatty acid metabolic process
Any process that modulates the frequency, rate or extent of the chemical reactions and pathways involving fatty acids. (Gene Ontology, GO_0019217)
Link: http://amigo.geneontology.org/amigo/term/GO:0019217
